# Reflex, Triceps, Absent

Organism: Homo sapiens
Source: DisGeNET, curated associations
Class: Finding

Associated genes (5):
- ABAT (4-aminobutyrate aminotransferase): score 0.30; CTD; 1 papers
- CHRNB2 (cholinergic receptor nicotinic beta 2 subunit): score 0.30; CTD; 1 papers
- PMP22 (peripheral myelin protein 22): score 0.30; CTD; 1 papers
- ATXN7 (ataxin 7): score 0.30; CTD; 1 papers
- TTPA (alpha tocopherol transfer protein): score 0.30; CTD; 1 papers

UMLS: C0558846
